growth hormone receptor binding
Xenopus tropicalis, Gene Ontology annotations

Binding to a growth hormone receptor.

Identifier: GO:0005131
Parent terms: is a cytokine receptor binding; is a hormone receptor binding
Aspect: molecular function
Evidence codes: IBA biological aspect of ancestor; IEA electronic annotation

Genes annotated directly (1):
- gh1 (growth hormone 1): enables, IEA

Genes annotated directly: enables, IEA; IBA (5):
gh2, jak1, jak2, jak3, tyk2
